Organism: Gallus gallus
Source: Gene Ontology annotations
Aspect: biological process
Evidence codes: IBA biological aspect of ancestor; IEA electronic annotation; ISS sequence or structural similarity

Genes annotated directly (5):
- NEK11 (NIMA related kinase 11): involved in, IEA
- ATF2 (activating transcription factor 2): involved in, IEA
- RAD17 (RAD17 checkpoint clamp loader component): involved in, IBA; IEA
- TIMELESS (timeless circadian clock): involved in, IEA
- TIPIN (TIMELESS interacting protein): involved in, IEA; ISS

Genes annotated directly: involved in, IBA (6):
- EME2 (essential meiotic structure-specific endonuclease subunit 2)
- MRE11 (MRE11 homolog, double strand break repair nuclease)
- EME1 (essential meiotic structure-specific endonuclease 1)
- RAD9B (RAD9 checkpoint clamp component B)
- HUS1 (HUS1 checkpoint clamp component)
- FANCD2 (Fanconi anemia complementation group D2)

GO term: mitotic intra-S DNA damage checkpoint signaling
A mitotic cell cycle checkpoint that slows DNA synthesis in response to DNA damage by the prevention of new origin firing and the stabilization of slow replication fork progression.
Identifier: GO:0031573
Synonyms: intra-S DNA damage checkpoint; mitotic intra-S DNA damage checkpoint; signal transduction involved in intra-S DNA damage checkpoint
Parent terms: is a mitotic DNA damage checkpoint signaling
